SKOR2 (SKI family transcriptional corepressor 2)
Homo sapiens, ChEA3 tissue library, muscle

Content: genes co-expressed with the factor in samples of this tissue

Co-expressed genes (300):
RPL7L1P9, RP11-114M1.3, CTB-133G6.1, PLA2G2F, ELOBP3, GTF2A1L, LIPI, STON1-GTF2A1L, CTBP2P5, EPHA6, RP11-598O12.1, LHCGR, MTCYBP21, GPR17, NKX2-3, RP11-346E8.1, UBXN10, NTSR1, PSD, PDZRN4, BMP3, TACR2, TPSG1, NT5DC3, BTC,
RBFOX3, MYH11, MAB21L2, RP11-462D18.2, AC010886.2, USP9YP25, ZFHX3, MTND5P1, AOC4P, KCNMA1, CACNA1H, MORN5, RP11-9M16.3, PRKCB, SLC5A7, SLFNL1, GLP2R, BTG2, RP11-152F13.13, FNBP1, SHANK2, NPY4R, PCP4L1, FOXP2, AC009474.1,
CHRM3, ACTG2, MYLK, RBM17P2, RASSF3, CSRP1, GRIK3, PGM5, FAXC, GNAO1, PLXNB3, JCAD, MT1JP, RP11-379I19.2, C3orf70, SLC8A2, PRIMA1, METTL24, TNS1, RP11-216M21.1, STON1, RP11-452D2.2, NBEA, CNGA3, SMTN,
GS1-124K5.10, PCSK7, GSG1L, AC005588.2, PRICKLE2, STUM, TCEAL2, MTCL1, RP11-822E23.6, NECAB1, QRFP, LPP, TMEM252, FLNA, LIMS2, ADGRB3, RHOB, GPRASP1, RP11-292B8.2, SEZ6, STARD9, CNKSR3, RAP1A, MEIS1, TMTC2,
RP11-23J18.1, SAXO6, DNM1P51, EPHA7, PTCHD1, AHNAK2, JMY, CNTNAP3P2, DIRC3, CARTPT, SBF1P1, MYO7B, DIP2C-AS1, PDE3B, ITPKB, LMOD1, RP1-72E17.2, TLN1, CSPG4, NDE1, SACK1D, LRRC3, PIRT, C22orf23, MST1L,
NACC2, NPTX1, PDE3A, C1QTNF7, COX6CP15, SP8, PLA2G2C, RAB23, SYNPO2, FOS, GEM, ZNF33BP1, IRAG1, SHISAL1, PTBP2, IQCN, SLMAP, FAT4, BLZF2P, TACC1, SCN7A, SOCS3, RP11-47G11.2, LMO3, IL5,
EGLN3P1, NHSL2, NOVA2, ATP6V0E1P1, TPCN2, PPP1R12A, LINGO3, TBC1D1, DIXDC1, AC019070.1, SPOP, POU3F3, CACNA1C, NEXMIF, TUBAP4, HYDIN2, MIDEAS, RP11-231N9.1, DCDC2B, SLC5A9, DNAJB1P1, SORBS1, RP11-174F8.1, NPY4R2, ITPR1,
AK3P5, ZNF354B, ZNF483, AHNAK, STAB2, PGR, RGS1, LRBA, DENND3, PKD1, RTEL1-TNFRSF6B, ATP2B4, CNN1, HMCN2, TMOD2, AKAP11, CRYBG3, NKX3-2, ITPR2, NFIA, HPGD, RBMY2YP, RP11-295B17.6, KIT, AOC3,
AC063976.7, NRP2, CCT4P2, SNRPEP9, NGB, PLEKHA3, TP53TG5, PBX1, IL4R, LRIG1, CDH19, MTCO1P9, PDE5A, SPATA12, CDHR3, FZD5, RP11-342A23.1, CSPG4P11, BAG2, REPS2, CEP295NL, RP1-27C22.1, NIBAN1, RP11-666F17.2, INPP4A,
SOCS2, TIPE1, MSRB3, CAB39L, FOXP1, CHL1, NCS1, EFCAB13, IRF1, RFX2, CTD-2566J3.2, CC2D2A, AC004945.1, TES, XYLT1, PDE9A, RP11-90O23.1, ITGA1, PRKCA, ESYT3, OFD1P11Y, EGR1, CNTNAP3B, PURA, PRDM6,
ADCYAP1R1, DSTN, ANKRD20A18P, SYDE2, USP12, PRUNE2, CDS2, PITPNM3, MBD5, FGL2, GJC1, KLHL42, NRXN3, RABGAP1, BRSK2, DUSP1, PLEKHH2, EVPL, PM20D1, SYNM, ADRB1, C8orf88, OR13G1, CDC42BPA, CTD-2207O23.3,
EID3, DPPA2P1, EFCAB12, UBE2L2, NKD1, ANKFY1, CCDC136, TMPRSS11D, SEMA3A, CNTNAP3, DYNC1I1, PTGER3, COL24A1, BNC2, CHCHD4P5, CDC42EP4, PDE8B, AKT3, FOXB2, AC096921.2, LBR, RBPMS, PLD4, ARHGEF25, PJA2
